# PMC10090553-Table 1.xlsx-ST2-Supplementary Table 2 Genes Significantly Correlated To RET Dependency In 46 SCN HI Cell Lines RET

Organism: Homo sapiens
Source: Enrichr library Rummagene kinases
Set type: gene sets mined from supplementary tables of open-access papers
Resource: https://rummagene.com/

Genes (738):
GPSM1, CKMT2, BRD9, INPP5D, NCBP2L, CXCL2, CLDN1, BCL10, CASP6, KIF20B, MGMT, ATP9A, KYAT3, CHRM1, CNBD1, RDH16, SDC4, SEMA3C, ACACB, PLXNB3, INA, GPR22, POLA1, TERF1, GADD45A,
PHF21A, L3MBTL4, FOXD4, OR2T4, STKLD1, CA4, GTF2IRD2B, C5AR2, SLC34A1, CDK6, FABP2, GTF2IRD2, NCKIPSD, SPIB, NDUFA3, AGFG2, COL25A1, DAZ2, SERPINB4, GPR12, HTR6, DUSP23, PSMC5, NRP2, TRAK2,
MAPK9, RBM15, HNRNPCL4, AIFM3, HDGFL2, TRIM51G, HNRNPCL1, TRIM49C, KERA, DLX1, GNAI2, OTUB1, TBX1, GPR3, PHF10, SLC2A1, ITGB2, TBXT, ATOX1, PAX3, TAAR2, KIF24, APTX, BIN1, ARF5,
BTF3L4, GALR3, F13A1, DGKQ, TMUB1, XPA, CDK10, PTGFRN, SLX4, MAL2, HIC1, RPRD1A, SPTLC3, SERPINA5, RBL2, RBM25, GTPBP10, CYP2J2, NET1, DLG1, NDST4, KIR2DS5, SLC26A3, MYF6, ADGRB1,
BAIAP2, CES2, POLD2, FBXO8, SMPD3, PHF8, SEMA7A, KIR2DL1, GNAI1, KTN1, WDR19, OR2T29, KCNK1, RABL3, MRGPRX2, SH3RF1, ARHGAP28, GPR45, S1PR1, SLITRK1, MMP2, FOXD4L4, KIR3DL2, SKIC3, GRK5,
RAB43, KIR2DS1, STAMBPL1, CXCL3, DMRT3, MAPK7, FIG4, DAZ3, HNF4G, KAT6B, ADRA2C, MIB1, SNX31, COPS5, TAAR1, FCRLA, CYP3A5, TM7SF3, GJB4, MAP2K5, BORCS8-MEF2B, AGR2, STK35, GABPB1, TM9SF2,
WAS, KIR2DL5A, KCNN1, WDR49, MATN1, PSG1, SHB, KCNIP4, CUX2, WNT6, GJB6, FEM1A, RABEP1, S1PR4, PFKFB2, AANAT, MEF2B, MRGPRX3, PBX1, TLR8, RERG, ANO1, EGLN1, ANKS6, PDE4C,
STARD8, TMEM207, MYO3B, ITSN1, RFC3, GPR25, PDCD1, RRAD, MMP20, ACKR2, PIP5KL1, KIR2DL4, FGF4, TREX1, NXF1, RORC, FUS, PSMD12, PRMT1, CTLA4, TNFRSF1A, CEACAM6, MAP4K1, TAB2, ANK2,
ARHGAP32, NTN1, PRKCI, FARP2, CEBPG, KIR2DL5B, ATP13A1, TSSK4, ENDOV, PEMT, CD1D, RUFY1, NKAIN4, BTBD7, CDC34, MED9, ERCC8, ADGRB3, WDR46, PSG9, LMX1A, TSC22D3, SH2D2A, DSG2, ALDH1L2,
SATB1, ALOX5AP, ABCB11, SRSF4, VCP, ANAPC5, CBLC, CUL4A, PDHA1, CAPN9, F11R, TRIM43, HOXD11, ATF4, KISS1R, RHOBTB1, PLXNA4, AVPR1B, VEGFB, FOXD4L6, CDC6, AMBP, SP100, PORCN, KIR3DP1,
CKB, DLX6, PSG4, ADH1B, MAP4K2, JUP, SCMH1, TRIM51, APLP2, PHF21B, SOCS3, PIK3R3, HNF1B, CORO2B, OPRD1, SQLE, ZBTB20, MLLT11, ADORA2B, KDM4B, RET, PIP4P2, GORASP2, TBK1, DAZ1,
ASCL2, DAPK3, KNL1, EIF4A3, PHACTR1, UHRF2, ARHGAP21, KIR2DL3, REL, NUDT8, LAMA5, H2BC5, VWA1, RAB27B, TMEM63B, FFAR1, PTK2, PPM1G, PAK4, TINF2, SFMBT1, GTF2IRD1, CXCL1, KMT5A, SLC38A6,
HAND1, FKBP1C, MBD3L1, HDAC1, KIR2DS3, PSG7, GPR68, MAT1A, FRMD6, EXOC2, CHST5, FOXD4L5, NLRP3, TSPAN6, TM4SF4, CCNT1, CACNA1B, RHOF, CASP9, CHST6, GBX2, ZMYM2, PKMYT1, ING3, MC4R,
AXIN1, SYTL4, GPR162, SH2D4A, MDM4, NRK, LYN, NR3C2, ARL4D, NDN, TBC1D22A, RAB6C, TRA2A, PARP16, DDX59, FGD5, UBL5, RNF183, BET1, TESK2, MED21, OMD, DECR2, C1S, ADCK5,
COL16A1, MED26, BUB1B, ABCA3, MGAT1, ASAP3, EIF4A1, TMEM11, PEX7, RECQL, RCOR1, GMFG, EPAS1, BLTP2, ZBTB45, MINK1, SYNJ2, RPL7, PDE5A, STYXL1, PALS1, BAD, HPCAL4, KIF1A, SMARCD2,
GRIK5, RASL10A, PPM1D, OPHN1, ARHGEF18, NUDT3, CAMK1G, FGF14, STK38L, RBM11, TRIM64, EPN2, AFF4, HES3, SCN2B, AKR1E2, DCT, KCNMB2, SKIC8, ZZZ3, TJP1, BPGM, RCAN1, ACTRT3, LEO1,
ITIH1, RPL13, CSMD3, CDC14C, MAS1, ARHGEF2, MARK1, NAT8, PTGES, MTHFR, AGAP3, RRM2B, IL2RB, EIF5A2, TRPV3, ZBTB7A, DDX5, PTGS2, MS4A8, WNK3, CD14, CCN2, SYNJ1, KCNA7, HNRNPCL2,
PKP4, HDAC7, ADH1A, ATOH1, ISY1-RAB43, ZKSCAN4, GATA6, SIRT4, PSG6, H1-3, KPNB1, SLC23A2, WNT5A, PSG3, CLK3, GSTO1, MAP3K10, LDHA, EXO1, ASB4, ALDH5A1, PSIP1, ABCA13, RBM7, CNOT6,
CCR9, RAB9B, RASAL3, FANCA, APC2, MICB, FKBP1A, VLDLR, DAZ4, ECM2, RAB3GAP2, RDH8, C5AR1, HIP1, UBE2S, SRR, BTNL9, SUCLG1, NCAN, GLRA3, DUSP1, STOX1, MYCLP1, FOXO3, LY9,
CEACAM7, SCYL3, KMT2B, DHFR2, SNAPC4, PACSIN2, FMOD, ARF1, RBP1, CORO6, PAX7, ABCB7, GPRC5B, EPHB6, RBM46, UBL7, TST, AMHR2, DIPK1B, GJC3, PHKG1, PIAS1, DHX29, CABP1, RAB5A,
NGEF, NAA15, VSIG10, RALGPS2, RPP40, PRSS12, PSG8, ZNF521, RPS27L, PTPN1, HS3ST3B1, NAT8B, SHISA2, MTNR1A, RIPK4, GABRB3, SH3BP1, RBFOX2, PDE3B, ISY1, DAZL, KIR2DP1, RBBP8, HPD, KAT5,
RAB27A, LRRC15, MED12L, PTPDC1, ACOXL, TBX20, RUFY3, MSI2, MDH2, HS3ST2, GPR39, POLR2B, GPR37, S100A9, SNAI3, CA1, TRIM77, TUBE1, ETV6, KIR3DL1, CYP2D7, CCR1, HAVCR1, FRY, CLINT1,
TFDP2, ENG, MYH11, FERD3L, NCBP2, ZBTB47, KMT5C, GOT2, KIF19, RAB6D, WDR20, NTNG1, ARHGAP36, MED22, KCTD18, GPR84, TNS2, SERPINA7, IFT22, ALDH1A2, PLXNB2, RNPS1, KIF12, CNGA1, AJAP1,
TTC7A, CAPN2, TRIM64B, TNKS, TAS1R2, HTR3B, KCNA1, SLC35F3, TNFSF13, FOXD4L1, USP25, MYH6, PDGFRA, SOX2, NAA20, PTPRZ1, PCCA, KCNB1, KCNG4, LRG1, WDR86, PRDM16, TRIM49B, FGFR4, IGSF11,
PAQR8, HOMER2, KIR2DL2, DDX4, PDE12, TRIM49D2, CDC14B, TRIM49, PPEF2, PARP10, ARHGAP24, MUC4, HNRNPC, CCDC171, CLVS2, ASCL4, KMT2C, QPCT, NR1D1, KDM4C, SIGLECL1, KIR3DS1, DPY30, RLBP1, SNRPF,
DSC2, GTPBP8, S100A1, CCNI, DDX56, C7, TRIM64C, TRIM43B, ALOX5, CHRND, PRKD2, KIR2DS2, GALK2, NFYA, JPH2, HTR2B, KIR3DL3, SLN, CYP51A1, GPR62, RUNX2, UBE2Q2, CD80, MAGEC2, ADH1C,
TNIP1, SFRP1, FOXO1, CPA6, CALM3, SOAT1, ZFHX3, MICA, CEACAM1, DECR1, NFATC1, PPP1R12B, CEACAM5, IL17RA, FOXD4L3, GRID2, GIT1, HK3, STAMBP, KCNJ11, SIGLEC24P, PIM1, PDE11A, KIR2DS4, H1-6,
XRCC4, TAS1R1, BRS3, S1PR2, TACR2, PIK3R4, CBFA2T2, SIGLEC1, DOCK2, WNT4, RAB6A, KCTD10, UBASH3A, DHFR, SOCS1, SFTPD, MYCL, TRIM49D1, CRIM1, ZKSCAN3, BARHL2, DYRK4, SPAG6, CORO1B, PARP6,
MCOLN2, RFC1, FANCM, DYRK3, CFL2, HAND2, ARFGAP1, PPP4C, CRAT, BRD7, ADH5, CBX1, GAB1, GPR173, PFKM, IK, MAGED1, DUSP18, SERPINB3, PPP3R2, KLK10, ZAP70, KIF3A, ENDOG, POLDIP2,
RAB8B, PTGER2, NPY2R, PARP3, NOS1, DENND3, CYP2D6, GNG12, TCEAL1, CERK, ZMYND12, OR2T5, SERPINH1

Study: PMC10090553
